Organism: Mus musculus
Source: Alliance of Genome Resources curated wild-type expression (part 2 of 4)
Aspect: anatomical structure
Further genes annotated only to more specific terms: 650

Genes expressed here, continued:
- Nbn: (TS17, RNA in situ) PMID:10915761
- Ascl1: (TS19, RNA in situ) PMID:16602821; (TS19, RNA in situ) PMID:10704856; 6 more
- Foxc1: (TS11, RNA in situ) PMID:8375339
- Gpr6: (TS19, RNA in situ) PMID:16602821
- Pax6 (paired box 6): (TS19, immunohistochemistry) PMID:11944941; (TS13, RNA in situ) PMID:14651936; 28 more
- Smu1: (TS19, RNA in situ) PMID:16602821
- Ncam2: (TS17, immunohistochemistry) PMID:25875008
- Ckmt1 (creatine kinase, mitochondrial 1, ubiquitous): (TS19, RNA in situ) PMID:16602821
- Serf1: (TS19, RNA in situ) PMID:16602821
- Lingo2 (leucine rich repeat and Ig domain containing 2): (TS17, RNA in situ) PMID:18848646
- Phactr4: (TS19, RNA in situ) PMID:16602821
- Fth1 (ferritin heavy polypeptide 1): (TS19, RNA in situ) PMID:16602821
- Actl6b: (TS17, RNA in situ) PMID:12368262
- Adora2b: (TS19, RNA in situ) PMID:16602821
- Prmt3: (TS19, RNA in situ) PMID:16602821
- Mrps22: (TS19, RNA in situ) PMID:16602821
- Wnt7b: (TS19, RNA in situ) PMID:18364260
- Csnk1e: (TS19, RNA in situ) PMID:16602821
- Tymp: (TS19, RNA in situ) PMID:16602821
- Dach1: (TS15, RNA in situ) PMID:9915577; (TS18, RNA in situ) PMID:9915577
- Ptger4: (TS19, RNA in situ) PMID:16602821
- Prkcz: (TS19, immunohistochemistry) PMID:18367611; (TS19, RNA in situ) PMID:16602821
- Barhl2: (TS19, RNA in situ) PMID:15788459; (TS19, RNA in situ) PMID:24146773; 5 more
- Gria2: (TS19, RNA in situ) PMID:16602821
- Bclaf1: (TS19, RNA in situ) PMID:16602821
- Krt19: (TS19, RNA in situ) PMID:16602821
- Fbxw2: (TS19, RNA in situ) PMID:16602821
- Rmst: (TS17, RNA in situ) PMID:20062813
- Pik3cb: (TS19, RT-PCR) PMID:18367611
- Sapcd2: (TS13, RNA in situ) PMID:15567712
- Reln: (TS15, RNA in situ) PMID:9337136; (TS19, RNA in situ) PMID:16602821
- Foxo4: (TS19, RNA in situ) PMID:16602821
- Dpf3: (TS19, RNA in situ) PMID:16602821
- Strap: (TS19, RNA in situ) PMID:24146773; (TS15, RNA in situ) PMID:33230114
- Trim25: (TS19, RNA in situ) PMID:7592654
- Klk8: (TS19, RNA in situ) PMID:16602821
- Rnf113a1: (TS17, immunohistochemistry) PMID:35429390
- Limd2: (TS19, RNA in situ) PMID:16602821
- Nkain4: (TS19, RNA in situ) PMID:16602821
- Eef1e1: (TS19, RNA in situ) PMID:16602821
- Ackr4: (TS19, RNA in situ) PMID:16602821
- Rapsn: (TS19, RNA in situ) PMID:16602821
- Bahcc1: (TS19, RNA in situ) PMID:16602821
- Gata3: (TS19, RNA in situ) PMID:7956841; (TS17, RNA in situ) PMID:10357893; 2 more
- Wdr46: (TS19, RNA in situ) PMID:16602821
- Akap9: (TS19, RNA in situ) PMID:16602821
- Hoxd4: (TS17, RNA in situ) PMID:24146773; (TS17, RNA in situ) PMID:17026983; 5 more
- Efnb2: (TS19, RNA in situ) PMID:16602821
- Matr3: (TS17, knock-in reporter) PMID:25574029
- Dgkb: (TS19, RNA in situ) PMID:16602821
- Eif2b1: (TS19, RNA in situ) PMID:16602821
- Th: (TS19, RNA in situ) PMID:16602821
- Plxdc2: (TS19, RNA in situ) PMID:17280871; (TS19, knock-in reporter) PMID:17280871
- Lrfn4: (TS17, RNA in situ) PMID:18848646
- Mdk: (TS19, immunohistochemistry) PMID:8537330; (TS19, RNA in situ) PMID:16602821
- Pygb: (TS19, RNA in situ) PMID:16602821
- Aplnr: (TS19, RNA in situ) PMID:16602821
- Tek: (TS19, RNA in situ) PMID:16602821
- Gabrr2: (TS19, RNA in situ) PMID:16602821
- Skil: (TS19, RNA in situ) PMID:16602821
- Htr4: (TS19, RNA in situ) PMID:16602821
- Myt1 (myelin transcription factor 1): (TS15, RNA in situ) PMID:12351189; (TS15, RNA in situ) PMID:24214099; 1 more
- Intu: (TS19, RNA in situ) PMID:16602821
- Ackr2: (TS19, RNA in situ) PMID:16602821
- Wnt7a: (TS19, RNA in situ) PMID:16602821; (TS15, RNA in situ) PMID:8275860
- Gabrg1 (gamma-aminobutyric acid type A receptor subunit gamma 1): (TS19, RNA in situ) PMID:16602821
- Bnip3: (TS19, RNA in situ) PMID:16602821
- Apoc2: (TS19, RNA in situ) PMID:16602821
- Erbb4 (erb-b2 receptor tyrosine kinase 4): (TS16, RNA in situ) PMID:9342050
- Memo1: (TS17, RNA in situ) PMID:12466854
- Plp2: (TS19, RNA in situ) PMID:16602821
- Sorl1: (TS17, RNA in situ) PMID:9510025
- Uchl1: (TS19, RNA in situ) PMID:16602821; (TS19, RNA in situ) PMID:7600671; 1 more
- Fkbp7: (TS19, RNA in situ) PMID:16602821
- Rnf157: (TS17, RNA in situ) PMID:19026994
- Ran: (TS13, RNA in situ) PMID:11900983; (TS19, RNA in situ) PMID:11900983; 1 more
- Jarid2: (TS19, RNA in situ) PMID:24146773; (TS15, RNA in situ) PMID:24146773; 1 more
- Vsx2: (TS19, immunohistochemistry) PMID:26965372; (TS19, immunohistochemistry) PMID:15789444; 7 more
- Rufy3: (TS19, RNA in situ) PMID:16602821
- Olig3: (TS16, RNA in situ) PMID:15618518; (TS19, RNA in situ) PMID:15618518; 7 more
- Itm2c: (TS19, RNA in situ) PMID:16602821
- Adnp: (TS19, RNA in situ) PMID:16602821
- Zfp568: (TS19, RNA in situ) PMID:16602821
- Prkn: (TS19, RNA in situ) PMID:16602821
- Tsc2: (TS19, RNA in situ) PMID:16602821
- Col2a1: (TS15, RNA in situ) PMID:8405667
- Elavl3: (TS15, immunohistochemistry) PMID:19433083; (TS17, immunohistochemistry) PMID:19433083; 2 more
- Prodh: (TS19, RNA in situ) PMID:16602821
- Ndufa13: (TS19, RNA in situ) PMID:16602821
- Epha4 (Eph receptor A4): (TS15, RNA in situ) PMID:1295734; (TS19, RNA in situ) PMID:16602821; 6 more
- Arid3b: (TS17, RNA in situ) PMID:39479525; (TS19, RNA in situ) PMID:39479525
- Dcn: (TS19, RNA in situ) PMID:16602821
- Gja1: (TS17, immunohistochemistry) PMID:1315676; (TS19, immunohistochemistry) PMID:1315676; 4 more
- Gart: (TS17, RNA in situ) PMID:12466854
- Lingo4: (TS17, RNA in situ) PMID:18848646
- Ccr4: (TS19, RNA in situ) PMID:16602821
- Epha1: (TS19, RNA in situ) PMID:16602821
- Hoxb4: (TS15, RNA in situ) PMID:2576400; (TS19, RT-PCR) PMID:24525295; 1 more
- Ctnna2 (catenin alpha 2): (TS17, immunohistochemistry) PMID:8575293
- Pecam1 (platelet/endothelial cell adhesion molecule 1): (TS19, RNA in situ) PMID:16602821; (TS17, immunohistochemistry) PMID:33575260; 1 more
- Maml1: (TS19, RNA in situ) PMID:15019995; (TS15, RNA in situ) PMID:15019995; 1 more
- Gpr158: (TS19, RNA in situ) PMID:16602821
- Gdf1: (TS13, RNA in situ) PMID:11071769; (TS15, RNA in situ) PMID:11071769
- Foxn1: (TS19, RNA in situ) PMID:16602821
- Abcb7: (TS19, RNA in situ) PMID:16602821
- Etf1: (TS19, RNA in situ) PMID:16602821
- Mbd4: (TS19, RNA in situ) PMID:16602821
- Fgfr1: (TS19, RNA in situ) PMID:16602821; (TS18, RT-PCR) PMID:11553295; 2 more
- Camta1: (TS19, RNA in situ) PMID:16602821
- Prmt2: (TS17, RNA in situ) PMID:12466854
- Usp14: (TS19, RNA in situ) PMID:16602821
- Ccdc163: (TS19, RNA in situ) PMID:16602821
- Lamc3: (TS19, RNA in situ) PMID:16602821
- Ptprg: (TS19, RNA in situ) PMID:16602821
- Mobp: (TS19, RNA in situ) PMID:16602821
- Babam2: (TS19, RNA in situ) PMID:16602821
- Dvl1: (TS19, RNA in situ) PMID:16602821
- Ccl7: (TS19, RNA in situ) PMID:16602821
- Ndrg4: (TS19, RNA in situ) PMID:16602821; (TS16, RNA in situ) PMID:15618518; 1 more
- Ppfia1: (TS19, RNA in situ) PMID:16602821
- Pak6 (p21 (RAC1) activated kinase 6): (TS19, RNA in situ) PMID:16602821
- Ptprz1: (TS19, RNA in situ) PMID:16602821
- Zfp423: (TS15, RNA in situ) PMID:15048087; (TS17, RNA in situ) PMID:15048087; 2 more
- Pcdhb19: (TS17, RT-PCR) PMID:18279309
- Neo1: (TS19, RNA in situ) PMID:9441666
- Cln3: (TS19, RNA in situ) PMID:16602821
- Phip: (TS19, RNA in situ) PMID:16602821
- Neurod4: (TS16, RNA in situ) PMID:15618518; (TS18, RNA in situ) PMID:15618518; 1 more
- Arnt: (TS19, RNA in situ) PMID:12502753; (TS15, RNA in situ) PMID:9545558
- Adcy6: (TS19, RNA in situ) PMID:16602821
- Pik3ca: (TS19, RT-PCR) PMID:18367611
- Tmem50b: (TS17, RNA in situ) PMID:12466854
- Strn: (TS19, RNA in situ) PMID:16602821
- Lrfn2: (TS19, RNA in situ) PMID:16602821; (TS17, RNA in situ) PMID:18848646
- Avpr2: (TS19, RNA in situ) PMID:16602821
- Dcc: (TS19, immunohistochemistry) PMID:30893602; (TS19, immunohistochemistry) PMID:22782894; 7 more
- Ccn3: (TS19, RNA in situ) PMID:16602821
- Myf5: (TS19, knock-in reporter) PMID:8575308
- Adrb2: (TS19, RNA in situ) PMID:16602821
- Thrsp: (TS19, RNA in situ) PMID:16602821
- Btg2: (TS16, immunohistochemistry) PMID:10200315; (TS18, immunohistochemistry) PMID:10200315
- Galnt1: (TS19, RNA in situ) PMID:16602821
- Zic3: (TS16, RNA in situ) PMID:15618518; (TS19, RNA in situ) PMID:26294094; 5 more
- Msmo1: (TS19, RNA in situ) PMID:16602821
- Dhh: (TS19, RNA in situ) PMID:16602821
- Cbr3: (TS17, RNA in situ) PMID:12466854
- Id4: (TS16, RNA in situ) PMID:15618518; (TS17, RNA in situ) PMID:15618518
- Crh: (TS19, RNA in situ) PMID:16602821
- Astn1: (TS19, RNA in situ) PMID:16602821
- Insm2: (TS19, RNA in situ) PMID:16602821
- Cnr1: (TS19, RNA in situ) PMID:16602821
- Apod: (TS19, RNA in situ) PMID:16602821
- Cysltr1: (TS19, RNA in situ) PMID:16602821
- Guca1a (guanylate cyclase activator 1a (retina)): (TS19, RNA in situ) PMID:16602821
- Fbn1: (TS14, RNA in situ) PMID:7829516
- Ptn: (TS17, RNA in situ) PMID:19833155; (TS19, RNA in situ) PMID:16602821
- Ctnnd1 (catenin delta 1): (TS19, RNA in situ) PMID:16602821; (TS19, western) PMID:12798297
- Arhgap5: (TS19, RNA in situ) PMID:16602821
- Sirt6: (TS19, RNA in situ) PMID:16602821
- Aup1: (TS19, RNA in situ) PMID:16602821
- Zscan22: (TS19, RNA in situ) PMID:16602821
- Lzts3: (TS19, RNA in situ) PMID:16602821
- Trim5: (TS19, RNA in situ) PMID:16602821
- Bicc1: (TS19, RNA in situ) PMID:16602821
- Pkd1: (TS19, RNA in situ) PMID:16602821
- Btbd17: (TS19, RNA in situ) PMID:16602821
- Notch3: (TS19, RNA in situ) PMID:7918097; (TS19, RNA in situ) PMID:16602821
- Acot7: (TS19, RNA in situ) PMID:16602821
- Igf2bp1: (TS19, immunohistochemistry) PMID:27385015
- Hdac3: (TS19, RNA in situ) PMID:16602821
- Tmem9: (TS19, RNA in situ) PMID:16602821
- Prnp: (TS19, RNA in situ) PMID:16602821; (TS16, immunohistochemistry) PMID:19760599
- Lynx1: (TS19, RNA in situ) PMID:16602821
- Insm1: (TS19, RNA in situ) PMID:18205207
- Ppp1r1b: (TS19, RNA in situ) PMID:16602821
- Pisd: (TS19, RNA in situ) PMID:16602821
- Myo10 (myosin X): (TS19, RNA in situ) PMID:16602821
- Shc4: (TS19, immunohistochemistry) PMID:21117147; (TS17, immunohistochemistry) PMID:21117147
- Ceacam14: (TS19, RNA in situ) PMID:16602821
- Sim1: (TS17, RNA in situ) PMID:8812055; (TS19, RNA in situ) PMID:16602821
- F2rl2: (TS19, RNA in situ) PMID:16602821
- Htr1b: (TS19, RNA in situ) PMID:16602821
- Sema3b (sema domain, immunoglobulin domain (Ig), short basic domain, secreted, (semaphorin) 3B): (TS19, RNA in situ) PMID:16602821
- Fabp4: (TS19, RNA in situ) PMID:16602821
- Hoxb6: (TS19, RT-PCR) PMID:24525295; (TS17, RNA in situ) PMID:15618518; 1 more
- Itgb2: (TS17, RNA in situ) PMID:12466854
- Hnrnpdl: (TS19, RNA in situ) PMID:16602821
- Wnt5a: (TS17, RNA in situ) PMID:9415428
- Igfbp2: (TS19, RNA in situ) PMID:16602821
- E2f2: (TS17, RNA in situ) PMID:9376316
- Lamb3: (TS19, RNA in situ) PMID:16602821
- Malat1: (TS19, RNA in situ) PMID:16602821
- Cd5l: (TS19, RNA in situ) PMID:16602821
- Bbs7: (TS19, RNA in situ) PMID:16602821
- Mcm3ap (minichromosome maintenance complex component 3 associated protein): (TS17, RNA in situ) PMID:12466854
- Sod2: (TS19, RNA in situ) PMID:21710439; (TS15, RNA in situ) PMID:21710439; 1 more
- Sufu: (TS18, RNA in situ) PMID:10920228; (TS19, RNA in situ) PMID:16602821
- Hlx (H2.0-like homeobox): (TS17, RNA in situ) PMID:8901056; (TS19, RNA in situ) PMID:8901056
- Atmin: (TS19, RNA in situ) PMID:16602821
- Atf7: (TS19, RNA in situ) PMID:16602821
- Ndufv3: (TS17, RNA in situ) PMID:12466854
- Thbd (thrombomodulin): (TS19, immunohistochemistry) PMID:28306049
- Lrpap1: (TS19, RNA in situ) PMID:16602821
- Sesn2: (TS19, RNA in situ) PMID:16602821
- Fxyd1: (TS19, RNA in situ) PMID:16602821
- Aatf: (TS19, knock-in reporter) PMID:11071758; (TS19, RNA in situ) PMID:11071758; 1 more
- Mlst8: (TS19, RNA in situ) PMID:16602821
- Sos1: (TS19, RNA in situ) PMID:16602821
- Arnt2: (TS19, RNA in situ) PMID:12502753; (TS15, RNA in situ) PMID:8657146
- Hdac2: (TS16, RNA in situ) PMID:20979029; (TS19, RNA in situ) PMID:20979029; 1 more
- Foxa2: (TS15, immunohistochemistry) PMID:9655799; (TS13, RNA in situ) PMID:8306889; 3 more
- Tmem132e: (TS17, RNA in situ) PMID:35690356
- Tmsb10: (TS15, RNA in situ) PMID:8925915; (TS17, RNA in situ) PMID:8925915
- Pax7: (TS19, immunohistochemistry) PMID:11944941; (TS17, RNA in situ) PMID:15618518; 3 more
- Hoxd10 (homeobox D10): (TS19, RNA in situ) PMID:16495162; (TS19, RNA in situ) PMID:24146773; 1 more
- Ripk4: (TS17, RNA in situ) PMID:12466854
- Cdca4: (TS17, RNA in situ) PMID:16546331; (TS19, RNA in situ) PMID:16546331
- Ppp4r3b: (TS19, RNA in situ) PMID:16602821
- Spock3: (TS19, RNA in situ) PMID:16602821
- Bpifa2: (TS19, RNA in situ) PMID:16602821
- Hsp90ab1: (TS19, RNA in situ) PMID:16602821
- Hspg2: (TS19, immunohistochemistry) PMID:8951060; (TS16, immunohistochemistry) PMID:8951060; 1 more
- Pwp2: (TS17, RNA in situ) PMID:12466854
- Sema6a: (TS19, RNA in situ) PMID:9204478
- Aldh1a2 (aldehyde dehydrogenase family 1, subfamily A2): (TS19, RT-PCR) PMID:11747070; (TS16, RNA in situ) PMID:8797830; 1 more
- Dock3 (dedicator of cyto-kinesis 3): (TS19, RNA in situ) PMID:16602821
- Lhx5: (TS19, RNA in situ) PMID:16602821; (TS19, immunohistochemistry) PMID:11944941; 5 more
- Dll3: (TS15, RNA in situ) PMID:9272948; (TS17, RNA in situ) PMID:11118901
- Zfp41: (TS17, RNA in situ) PMID:15618518; (TS18, RNA in situ) PMID:15618518
- Zfp462: (TS15, RNA in situ) PMID:17207666; (TS17, RNA in situ) PMID:17207666; 1 more
- Fezf2: (TS19, RNA in situ) PMID:16602821
- Pcbp3: (TS14, RNA in situ) PMID:12466855
- Lmo4: (TS19, RNA in situ) PMID:9736723
- Lamp2: (TS19, RNA in situ) PMID:16602821
- Dzip1l: (TS17, RNA in situ) PMID:29487109
- Crb3: (TS19, RNA in situ) PMID:16602821
- Lrrtm1: (TS19, RNA in situ) PMID:16602821
- Plagl2 (pleiomorphic adenoma gene-like 2): (TS17, RNA in situ) PMID:16193498; (TS15, RNA in situ) PMID:16193498
- Bmp6: (TS17, immunohistochemistry) PMID:8421061; (TS15, immunohistochemistry) PMID:8421061; 2 more
- Zbtb18 (zinc finger and BTB domain containing 18): (TS17, RNA in situ) PMID:15618518; (TS17, RNA in situ) PMID:24146773; 3 more
- Alyref: (TS19, RNA in situ) PMID:24146773; (TS17, RNA in situ) PMID:24146773
- Adgra3: (TS17, RNA in situ) PMID:18848646
- Irx5: (TS18, RNA in situ) PMID:15618518; (TS17, RNA in situ) PMID:15618518
- Hoxd12: (TS15, RNA in situ) PMID:24146773
- Ncoa2: (TS19, RNA in situ) PMID:16602821
- Bbs2: (TS19, RNA in situ) PMID:16602821
- Nectin3: (TS19, RNA in situ) PMID:16602821
- Tspyl2: (TS19, RNA in situ) PMID:16602821; (TS19, immunohistochemistry) PMID:12619135
- Egr1: (TS19, RNA in situ) PMID:16602821
- Pam16: (TS16, immunohistochemistry) PMID:12704206
- Actg1: (TS19, RNA in situ) PMID:16602821
- Fgf11: (TS19, RNA in situ) PMID:16602821
- Sfn: (TS15, RNA in situ) PMID:14613977
- Map3k12: (TS18, immunohistochemistry) PMID:15749080
- Casp3: (TS17, RNA in situ) PMID:9070890; (TS18, immunohistochemistry) PMID:33959612; 1 more
- Get1: (TS17, RNA in situ) PMID:12466854
- Eed: (TS19, RNA in situ) PMID:16602821
- Zmynd15: (TS19, RNA in situ) PMID:16602821
- Sorbs1: (TS19, RNA in situ) PMID:16602821
- Sez6l2: (TS17, RNA in situ) PMID:19242545
- Prdx4: (TS17, immunohistochemistry) PMID:25975898; (TS17, immunohistochemistry) PMID:25943695; 2 more
- Zfpm2: (TS17, RNA in situ) PMID:10330188; (TS19, RNA in situ) PMID:9927674
- Ackr5 (atypical chemokine receptor 5): (TS19, RNA in situ) PMID:16602821
- Ern2: (TS19, RNA in situ) PMID:16602821
- Hspa12a: (TS19, RNA in situ) PMID:16602821
- Pknox2: (TS17, RNA in situ) PMID:12412021
- Cbln1: (TS19, immunohistochemistry) PMID:36395107; (TS19, RNA in situ) PMID:16602821; 4 more
- Nr4a2: (TS19, RNA in situ) PMID:8961274; (TS19, RNA in situ) PMID:16602821
- Rxra: (TS18, RNA in situ) PMID:15618518; (TS17, RNA in situ) PMID:15618518
- Mcl1: (TS16, western) PMID:33959612
- Gsk3a: (TS19, RNA in situ) PMID:16602821
- Fgfr4: (TS19, RNA in situ) PMID:16602821
- Nptx1: (TS19, RNA in situ) PMID:16602821
- Thsd7a: (TS19, RNA in situ) PMID:16602821
- Rcan2: (TS19, RNA in situ) PMID:16602821
- Vtn: (TS16, immunohistochemistry) PMID:19760599
- Sec23a: (TS19, RNA in situ) PMID:16602821
- Bcl2l2: (TS19, RNA in situ) PMID:16602821
- Cd200r1: (TS19, RNA in situ) PMID:16602821
- E2f5: (TS17, RNA in situ) PMID:9376316
- Sox3: (TS17, RNA in situ) PMID:8625802
- Mir500: (TS16, RNA in situ) PMID:16566924
- Foxp4: (TS13, immunohistochemistry) PMID:22542185; (TS19, RNA in situ) PMID:16602821; 2 more
- Dusp3: (TS19, RNA in situ) PMID:16602821
- Tbata: (TS19, RNA in situ) PMID:16602821
- Cdh3: (TS19, RNA in situ) PMID:16602821
- Jmjd6: (TS19, RNA in situ) PMID:16602821
- Nfil3: (TS19, RNA in situ) PMID:16602821
- Pea15a: (TS17, RNA in situ) PMID:11401431
- Bsn: (TS19, RNA in situ) PMID:16602821
- Septin4: (TS19, RNA in situ) PMID:16602821
- Atp11a: (TS19, RNA in situ) PMID:16602821
- Anxa5: (TS19, RNA in situ) PMID:16602821
- Epcip: (TS17, RNA in situ) PMID:12466854
- Evl: (TS19, RNA in situ) PMID:16602821
- Mllt3 (myeloid/lymphoid or mixed-lineage leukemia; translocated to, 3): (TS15, RNA in situ) PMID:24146773; (TS17, RNA in situ) PMID:24146773
- Brap: (TS19, RNA in situ) PMID:16602821
- Nr3c1: (TS19, RNA in situ) PMID:16602821
- Serpinf1: (TS19, RNA in situ) PMID:16602821
- Prdx6: (TS17, immunohistochemistry) PMID:25975898; (TS19, immunohistochemistry) PMID:25975898
- Cntn2: (TS17, RNA in situ) PMID:9639362; (TS19, RNA in situ) PMID:9639362; 13 more
- Dmbt1: (TS19, RNA in situ) PMID:16602821
- Mcfd2: (TS19, RNA in situ) PMID:16602821
- Tube1: (TS19, RNA in situ) PMID:16602821
- Gdnf: (TS15, RNA in situ) PMID:8808409; (TS17, RNA in situ) PMID:8808409; 1 more
- Adora2a: (TS19, RNA in situ) PMID:16602821
- Sfrp2: (TS15, RNA in situ) PMID:9853965; (TS15, RNA in situ) PMID:16973151; 2 more
- Csnk1g1 (casein kinase 1, gamma 1): (TS19, RNA in situ) PMID:16602821
- Zic5: (TS18, RNA in situ) PMID:15618518; (TS17, RNA in situ) PMID:15618518
- Cd200: (TS19, RNA in situ) PMID:16602821
- Chrm2: (TS19, RNA in situ) PMID:16602821
- Lyn (Lyn proto-oncogene, Src family tyrosine kinase): (TS17, immunohistochemistry); (TS19, immunohistochemistry)
- Cxcl15: (TS19, RNA in situ) PMID:16602821
- Macf1: (TS19, RNA in situ) PMID:16602821; (TS17, RNA in situ) PMID:19026994
- Abca1: (TS19, RNA in situ) PMID:8617198
- Aplp1: (TS19, RNA in situ) PMID:16602821
- Pcdhgb1: (TS18, western) PMID:15581637
- Aldh1a3: (TS15, RNA in situ) PMID:11044606; (TS13, RNA in situ) PMID:10906479
- Etv1: (TS19, RNA in situ) PMID:16602821
- Eif3c: (TS19, RNA in situ) PMID:16602821
- Gak (cyclin G associated kinase): (TS19, RNA in situ) PMID:16602821
- Flt1: (TS19, RNA in situ) PMID:16602821
- Steap1 (six transmembrane epithelial antigen of the prostate 1): (TS19, RNA in situ) PMID:16602821
- S100a10: (TS19, RNA in situ) PMID:16602821
- Pax3: (TS15, RNA in situ) PMID:2022185; (TS15, RNA in situ) PMID:8565855; 14 more
- Sort1: (TS19, RNA in situ) PMID:16602821
- Prdm13: (TS15, RNA in situ) PMID:19050759; (TS17, RNA in situ) PMID:19050759
- Mir410: (TS19, RNA in situ) PMID:16566924
- Cdc45: (TS19, RNA in situ) PMID:16602821
- Mecp2: (TS19, RNA in situ) PMID:16602821; (TS19, immunohistochemistry) PMID:11809720
- Map2k7: (TS17, RNA in situ) PMID:9405446
- App: (TS17, immunohistochemistry) PMID:8207383; (TS19, immunohistochemistry) PMID:22782894; 4 more
- Atp1a2: (TS19, RNA in situ) PMID:16602821
- Ms4a3: (TS18, immunohistochemistry) PMID:15704002
- Slc1a6: (TS19, RNA in situ) PMID:16602821
- Ptma: (TS19, RNA in situ) PMID:16602821
- Rcan1: (TS17, RNA in situ) PMID:12466854; (TS19, RNA in situ) PMID:11231093
- Eya1: (TS19, RNA in situ) PMID:9006082
- Pts: (TS19, RNA in situ) PMID:16602821
- Setbp1: (TS19, RNA in situ) PMID:16602821
- Erdr1y: (TS19, RNA in situ) PMID:16602821
- Clcn1: (TS19, RNA in situ) PMID:16602821
- Nisch: (TS19, RNA in situ) PMID:16602821
- Rac1: (TS19, RNA in situ) PMID:16602821
- Fmn2: (TS16, RNA in situ) PMID:10781961; (TS15, RNA in situ) PMID:10781961; 1 more
- Calb2: (TS19, RNA in situ) PMID:16602821
- Ccna2: (TS19, RNA in situ) PMID:16602821
- Hspa13: (TS17, RNA in situ) PMID:12466854
- Prelid2: (TS15, RNA in situ) PMID:19847657
- Chat: (TS19, RNA in situ) PMID:16602821; (TS17, RNA in situ) PMID:9636069
- Six4: (TS15, immunohistochemistry) PMID:9551859; (TS17, immunohistochemistry) PMID:9551859
- Dbx2: (TS17, RNA in situ) PMID:19258013; (TS19, RNA in situ) PMID:15789444
- Sox11 (SRY (sex determining region Y)-box 11): (TS19, immunohistochemistry) PMID:20646169; (TS19, RNA in situ) PMID:16602821; 8 more
- Pcdhb16: (TS17, RT-PCR) PMID:18279309
- Penk: (TS19, RNA in situ) PMID:16602821
- Casp9: (TS19, immunohistochemistry) PMID:10960682
- Atxn10: (TS19, RNA in situ) PMID:16602821
- Ebf3: (TS16, RNA in situ) PMID:15618518; (TS17, RNA in situ) PMID:15618518
- Kcnh5: (TS19, RNA in situ) PMID:16602821
- Itgb1: (TS19, RNA in situ) PMID:16602821
- F2rl1: (TS19, RNA in situ) PMID:16602821
- Resp18: (TS19, RNA in situ) PMID:16602821
- Nck2: (TS19, RNA in situ) PMID:16602821
- Clic6: (TS17, RNA in situ) PMID:12466854
- Pax5: (TS17, RNA in situ) PMID:15618518
- Sall4: (TS19, knock-in reporter) PMID:18781635; (TS19, RNA in situ) PMID:16602821
- Naxe: (TS19, RNA in situ) PMID:16602821
- Lpar3: (TS19, RNA in situ) PMID:16602821
- Chrnb4: (TS19, RNA in situ) PMID:16602821
- Rps25: (TS19, RNA in situ) PMID:16602821
- Baz2a: (TS19, RNA in situ) PMID:16602821; (TS17, RNA in situ) PMID:15618518; 1 more
- Ak4: (TS19, RNA in situ) PMID:16602821
- Prickle1: (TS14, RNA in situ) PMID:14516664
- Pcna: (TS17, immunohistochemistry) PMID:31759980
- Zfp758: (TS19, RNA in situ) PMID:16602821
- Tec (tec protein tyrosine kinase): (TS19, RNA in situ) PMID:16602821
- Stam: (TS19, immunohistochemistry) PMID:27161150; (TS15, immunohistochemistry) PMID:27161150; 1 more
- Hoxb7: (TS15, RNA in situ) PMID:8096483; (TS17, RNA in situ) PMID:15618518; 2 more
- Comt: (TS19, RNA in situ) PMID:16602821
- Cpt1c: (TS19, RNA in situ) PMID:16602821
- Sod1: (TS17, RNA in situ) PMID:17786570; (TS17, RNA in situ) PMID:12466854; 3 more
- Cadps: (TS19, RNA in situ) PMID:16602821
- Adra2b: (TS19, RNA in situ) PMID:16602821
- Robo1: (TS19, immunohistochemistry) PMID:30893602; (TS19, RNA in situ) PMID:10433822
- Ngfr: (TS17, RNA in situ) PMID:30524266; (TS19, RNA in situ) PMID:16602821
- Unc5c (unc-5 netrin receptor C): (TS19, RNA in situ) PMID:16602821
- Trappc10: (TS17, RNA in situ) PMID:12466854
- S1pr5: (TS19, RNA in situ) PMID:16602821
- Rsrp1: (TS19, RNA in situ) PMID:16602821
- Cxxc1: (TS19, RNA in situ) PMID:16602821
- Pknox1: (TS17, RNA in situ) PMID:12466854; (TS17, immunohistochemistry) PMID:10381567
- Atp5po: (TS17, RNA in situ) PMID:12466854
- Pcdhb11: (TS17, RT-PCR) PMID:18279309
- Nes: (TS17, immunohistochemistry) PMID:9917366; (TS19, immunohistochemistry) PMID:20053920; 2 more
- Trim71: (TS17, knock-in reporter) PMID:25883935
- Per1: (TS19, RNA in situ) PMID:16602821
- Tardbp: (TS17, knock-in reporter) PMID:20040602
- Atf4 (activating transcription factor 4): (TS14, RNA in situ) PMID:11025215
- Pou3f1 (POU domain, class 3, transcription factor 1): (TS17, RNA in situ) PMID:15618518; (TS17, RNA in situ) PMID:24146773; 2 more
- Nsg1 (neuron specific gene family member 1): (TS19, RNA in situ) PMID:16602821
- Dcx: (TS17, knock-in reporter) PMID:21162077; (TS18, immunohistochemistry) PMID:17313568; 2 more
- Hibadh: (TS19, RNA in situ) PMID:16602821
- Eif2b3: (TS19, RNA in situ) PMID:16602821
- Rgs9: (TS19, RNA in situ) PMID:16602821
- Slc45a4: (TS19, RNA in situ) PMID:16602821
- Tgfb1: (TS19, immunohistochemistry) PMID:9724050
- Defb11: (TS19, RNA in situ) PMID:16602821
- Wnt1: (TS14, RNA in situ) PMID:9733573; (TS14, RNA in situ) PMID:8275860; 14 more
- Vps13a: (TS19, RNA in situ) PMID:16602821
- Zfp219 (zinc finger protein 219): (TS19, RNA in situ) PMID:24146773; (TS15, RNA in situ) PMID:24146773; 1 more
- Akap8l: (TS19, RNA in situ) PMID:16602821
- Trib3: (TS19, RNA in situ) PMID:16602821
- Parp9 (poly (ADP-ribose) polymerase family, member 9): (TS19, RNA in situ) PMID:16602821
- Thoc2l: (TS19, RNA in situ) PMID:16602821
- Kcnh7: (TS19, RNA in situ) PMID:14643686; (TS15, RNA in situ) PMID:14643686
- Dvl2: (TS19, RNA in situ) PMID:16602821
- Cdk17: (TS19, RNA in situ) PMID:16602821
- Rcor2: (TS16, RNA in situ) PMID:11578870; (TS19, RNA in situ) PMID:16602821; 2 more
- Epha8: (TS19, RNA in situ) PMID:16602821
- Bmyc: (TS19, RNA in situ) PMID:16602821
- Bdnf: (TS19, RNA in situ) PMID:16602821
- Dusp8: (TS19, RNA in situ) PMID:16602821
- Ccnd3: (TS19, RNA in situ) PMID:16602821
- Col6a2: (TS17, RNA in situ) PMID:12466854
- Ppp6c: (TS19, RNA in situ) PMID:16602821
- Rbbp4: (TS19, western) PMID:10049565
- Eef1a2: (TS19, RNA in situ) PMID:16602821
- Mettl2: (TS19, RNA in situ) PMID:16602821
- En2: (TS16, immunohistochemistry) PMID:1680044; (TS14, immunohistochemistry) PMID:1680044; 2 more
- Fes: (TS19, RNA in situ) PMID:16602821
- Hoxb3: (TS18, RNA in situ) PMID:15618518; (TS19, RT-PCR) PMID:24525295; 3 more
- Otp: (TS17, RNA in situ) PMID:7913821; (TS15, RNA in situ) PMID:7913821; 2 more
- Pou2f2: (TS19, RNA in situ) PMID:31787878; (TS19, RNA in situ) PMID:24146773; 5 more
- Cacna1g: (TS19, RNA in situ) PMID:16602821
- Slc29a1: (TS19, RNA in situ) PMID:16602821
- Gabpa: (TS17, RNA in situ) PMID:12466854
- Ccnd2: (TS19, RNA in situ) PMID:16602821
- Rbck1: (TS19, RNA in situ) PMID:16602821
- Htr2a: (TS13, immunohistochemistry) PMID:10978843; (TS14, immunohistochemistry) PMID:10978843
- Foxa3: (TS19, RNA in situ) PMID:16602821
- Cdh8: (TS19, RNA in situ) PMID:12948444
- Tpte: (TS17, RNA in situ) PMID:12466854
- Rbms1: (TS19, RNA in situ) PMID:16602821
- Sema4d: (TS19, RNA in situ) PMID:16602821
- Trp53: (TS19, RNA in situ) PMID:16602821
- Brd7: (TS19, RNA in situ) PMID:16602821
- Lhx9: (TS19, immunohistochemistry) PMID:10693804; (TS19, RNA in situ) PMID:15788459; 3 more
- Gdf2: (TS17, RNA in situ) PMID:30723209
- Ccl17: (TS19, RNA in situ) PMID:16602821
- Csnk2a1 (casein kinase 2, alpha 1 polypeptide): (TS17, RNA in situ) PMID:8184654; (TS19, RNA in situ) PMID:16602821; 1 more
- Daam2: (TS17, RNA in situ) PMID:15533824
- Glo1: (TS19, RNA in situ) PMID:16602821
- Zer1: (TS19, RNA in situ) PMID:16602821
- Arhgap44: (TS19, RNA in situ) PMID:16602821
- Hic2: (TS19, knock-in reporter) PMID:24748541; (TS17, knock-in reporter) PMID:24748541
- Sumo3: (TS17, RNA in situ) PMID:12466854
- Mbd3 (methyl-CpG binding domain protein 3): (TS19, RNA in situ) PMID:16602821
- Aldh7a1: (TS19, RNA in situ) PMID:16602821
- Hnrnph3 (heterogeneous nuclear ribonucleoprotein H3): (TS19, RNA in situ) PMID:16602821
- Hoxc5: (TS19, RNA in situ) PMID:16602821; (TS15, RNA in situ) PMID:24146773; 1 more
- Ptp4a1: (TS17, RNA in situ) PMID:10194868
- Glud1: (TS19, RNA in situ) PMID:16602821
- Cbln2: (TS19, RNA in situ) PMID:16602821
- Atg4c (autophagy related 4C, cysteine peptidase): (TS19, RNA in situ) PMID:16602821
- Acad11: (TS19, RNA in situ) PMID:16602821
- Rps6ka3: (TS19, RNA in situ) PMID:16602821
- Bcl2l1: (TS19, RNA in situ) PMID:8952545
- Dip2b: (TS19, RNA in situ) PMID:16602821
- Fktn: (TS19, RNA in situ) PMID:16602821
- Atg16l1: (TS19, RNA in situ) PMID:16602821
- Vegfb: (TS19, RNA in situ) PMID:16602821
- Ccdc91: (TS19, RNA in situ) PMID:16602821
- Pik3r1: (TS19, RNA in situ) PMID:16602821
- Slc32a1: (TS19, RNA in situ) PMID:15826867; (TS19, RNA in situ) PMID:16602821; 2 more
- Ttc3: (TS17, RNA in situ) PMID:12466854
- Rhoa (ras homolog family member A): (TS17, RNA in situ) PMID:22661927
- Rai1: (TS19, RNA in situ) PMID:16602821
- Mapk10: (TS19, RNA in situ) PMID:16602821; (TS19, RNA in situ) PMID:8717339
- Alms1: (TS19, RNA in situ) PMID:16602821
- Ano3: (TS19, RNA in situ) PMID:19059364
- Smarca1: (TS19, RNA in situ) PMID:16602821
- Dip2a: (TS17, knock-in reporter) PMID:25803037; (TS15, knock-in reporter) PMID:26605542; 3 more
- Ccr9: (TS19, RNA in situ) PMID:16602821
- Itga3: (TS19, RNA in situ) PMID:16602821
- Map2: (TS19, RNA in situ) PMID:16602821
- Cnnm2: (TS19, RNA in situ) PMID:16602821
- Neto2: (TS19, RNA in situ) PMID:16602821
- Gbx1: (TS17, RNA in situ) PMID:14745958; (TS15, RNA in situ) PMID:14745958
- Senp2: (TS19, RNA in situ) PMID:16602821
- Nlgn3: (TS19, RNA in situ) PMID:16602821
- Gja4: (TS19, RNA in situ) PMID:16602821
- Napa: (TS19, RNA in situ) PMID:8013662; (TS19, RNA in situ) PMID:16602821
- Nav2: (TS17, RNA in situ) PMID:19026994
- Wars1: (TS19, RNA in situ) PMID:16602821
- Tle5: (TS15, RNA in situ) PMID:8369224
- Wiz: (TS19, RNA in situ) PMID:16602821
- Cdk5rap2: (TS19, RNA in situ) PMID:16602821
- Gas2: (TS19, immunohistochemistry) PMID:10049561
- Draxin: (TS15, knock-in reporter) PMID:27649978; (TS17, knock-in reporter) PMID:27649978; 1 more
- Dnal4: (TS19, RNA in situ) PMID:16602821
- Gna12: (TS19, RNA in situ) PMID:16602821
- Foxp2: (TS15, immunohistochemistry) PMID:22542185; (TS19, immunohistochemistry) PMID:22542185; 3 more
- Meis2: (TS14, RNA in situ) PMID:9337137; (TS18, RNA in situ) PMID:15618518; 9 more
- Pigp: (TS17, RNA in situ) PMID:12466854
- Trmt112: (TS19, RNA in situ) PMID:22685353; (TS17, RNA in situ) PMID:22685353
- Arvcf: (TS19, RNA in situ) PMID:16602821
- Epas1: (TS19, RNA in situ) PMID:9178256

Structure: future spinal cord
Identifier: EMAPA:16092
Parent terms: part of neural ectoderm; part of central nervous system
Child terms with annotated genes: future spinal cord neural plate (157); neural tube (1201); caudal neuropore (21); tail future spinal cord (81); future spinal cord vascular element (5)
